# MP_ABNORMAL_MANCHETTE_MORPHOLOGY

Organism: Mus musculus
Source: MSigDB 2026.2.Mm, Mammalian Phenotype Ontology

any structural anomaly of the conic array of microtubules that invests the posterior nucleus of a spermatid, and is believed to play a role in definitive posterior head-shaping events during spermiogenesis

Members (45):
- Agbl5 (ATP/GTP binding protein-like 5)
- Agfg1 (ArfGAP with FG repeats 1)
- Axdnd1 (axonemal dynein light chain domain containing 1)
- Ccdc146 (coiled-coil domain containing 146)
- Ccdc178 (coiled coil domain containing 178)
- Ccdc181 (coiled-coil domain containing 181)
- Ccdc183 (coiled-coil domain containing 183)
- Ccdc38 (coiled-coil domain containing 38)
- Cep78 (centrosomal protein 78)
- Cfap119 (cilia and flagella associated protein 119)
- Cfap53 (cilia and flagella associated protein 53)
- Cfap65 (cilia and flagella associated protein 65)
- Cfap69 (cilia and flagella associated protein 69)
- Clip1 (CAP-GLY domain containing linker protein 1)
- Dcaf17 (DDB1 and CUL4 associated factor 17)
- Dlec1 (deleted in lung and esophageal cancer 1)
- Dpy19l2 (dpy-19 like 2)
- Drc1 (dynein regulatory complex subunit 1)
- Drc7 (dynein regulatory complex subunit 7)
- Ggnbp2 (gametogenetin binding protein 2)
- Henmt1 (HEN1 methyltransferase homolog 1 (Arabidopsis))
- Hook1 (hook microtubule tethering protein 1)
- Ift56 (intraflagellar transport 56)
- Iqcn (IQ motif containing N)
- Katnal2 (katanin p60 subunit A-like 2)
- Katnb1 (katanin p80 (WD40-containing) subunit B 1)
- Krt19 (keratin 19)
- Lrguk (leucine-rich repeats and guanylate kinase domain containing)
- Lrrc46 (leucine rich repeat containing 46)
- Mycbpap (MYCBP associated protein)
- Pfn3 (profilin 3)
- Pfn4 (profilin family, member 4)
- Rfx2 (regulatory factor X, 2 (influences HLA class II expression))
- Rimbp3 (RIMS binding protein 3)
- Rsph6a (radial spoke head 6 homolog A (Chlamydomonas))
- Smap2 (small ArfGAP 2)
- Spag17 (sperm associated antigen 17)
- Spag4 (sperm associated antigen 4)
- Spast (spastin)
- Spata20 (spermatogenesis associated 20)
- Styxl1 (serine/threonine/tyrosine interacting-like 1)
- Sun3 (Sad1 and UNC84 domain containing 3)
- Tssk3 (testis-specific serine kinase 3)
- Ube2b (ubiquitin-conjugating enzyme E2B)
- Wdr62 (WD repeat domain 62)

Exact source: MP:0009376
